Thrombocytopenic Purpura
Homo sapiens, Rat Genome Database disease ontology annotations

Any form of purpura in which the PLATELET COUNT is decreased. Many forms are thought to be caused by immunological mechanisms.

Identifier: DOID:9005876
Synonyms: Thrombocytopenic Purpuras; Thrombopenic Purpura; Thrombopenic Purpuras
Parent terms: is a immune system disease; is a purpura; is a Thrombotic Microangiopathies
Child terms with annotated genes: thrombotic thrombocytopenic purpura (12); autoimmune thrombocytopenic purpura (34); Drug-Induced Immune Thrombocytopenia (11)
Evidence codes: IDA direct assay; ISO sequence orthology; TAS traceable author statement

Genes annotated directly (4):
- GP9 (glycoprotein IX platelet): IDA PMID:23103637
- ITGA2B (integrin subunit alpha 2b): ISO PMID:11493456
- ITGB3 (integrin subunit beta 3): IDA PMID:8565280; ISO PMID:11493456
- VWF (von Willebrand factor): TAS PMID:14727254

Further genes annotated to more specific terms (48):
ABCC2, ADAMTS13, ALB, AP3B1, AP4M1, CD36, CD40, CD40LG, CD46, CD86, CFI, DNMT3A, DNMT3B, DOCK8, DPYD, F3, FAS, FCGR2A, FCGR2B, FCGR3A, GP1BA, GSTM1, GSTT1, HLA-DQB1, HLA-DRB1,
IKZF1, IL10, IL18, IL1A, IL1B, IL1RN, IL2, IL4, LRBA, MIR130A, MIR409, NFKB1, PECAM1, PF4, PKD1, PLAT, PROC, PTPN22, SOCS1, TFPI, TGFB1, THBD, TNFRSF13B
